GO term: 2-polyprenylphenol 6-hydroxylase activity
Species: Pseudomonas aeruginosa PAO1
Database: Gene Ontology annotations
Description: Catalysis of the reaction: a 2-(all-trans-polyprenyl)phenol + NADPH + O2 + H+ = a 3-(all-trans-polyprenyl)benzene-1,2-diol + NADP+ + H2O.
Identifier: GO:0019168
Parent terms: is a oxidoreductase activity, acting on paired donors, with incorporation or reduction of molecular oxygen, NAD(P)H as one donor, and incorporation of one atom of oxygen
Aspect: molecular function
Evidence codes: IBA biological aspect of ancestor

Genes annotated directly (1):
- PA5221 (2-octaprenyl-3-methyl-6-methoxy-1,4-benzoquinol hydroxylase): enables, IBA
